# Thallium

Organism: Homo sapiens
Source: Harmonizome dataset CTD Gene-Chemical Interactions
Set type: chemical
Association: gene-chemical associations by manual literature curation
Measurement: association by literature curation

A metallic element first identified and named from the brilliant green line in its flame spectrum (from Greek thetaalphalambdalambdaomicronsigma, a green shoot). (Chemical Entities of Biological Interest Ontology, CHEBI_30440)

Genes (17):
- KCNN2 (potassium calcium-activated channel subfamily N member 2)
- GRM8 (glutamate metabotropic receptor 8)
- KCNQ5 (potassium voltage-gated channel subfamily Q member 5)
- GRM4 (glutamate metabotropic receptor 4)
- KCNJ3 (potassium inwardly rectifying channel subfamily J member 3)
- KCNMA1 (potassium calcium-activated channel subfamily M alpha 1)
- SLC1A1 (solute carrier family 1 member 1)
- KCNQ4 (potassium voltage-gated channel subfamily Q member 4)
- SLC12A5 (solute carrier family 12 member 5)
- KCNN3 (potassium calcium-activated channel subfamily N member 3)
- KCNH2 (potassium voltage-gated channel subfamily H member 2)
- KCNA3 (potassium voltage-gated channel subfamily A member 3)
- KCNJ4 (potassium inwardly rectifying channel subfamily J member 4)
- KCNQ2 (potassium voltage-gated channel subfamily Q member 2)
- KCNJ1 (potassium inwardly rectifying channel subfamily J member 1)
- KCNJ6 (potassium inwardly rectifying channel subfamily J member 6)
- KCNQ3 (potassium voltage-gated channel subfamily Q member 3)

Link: http://ctdbase.org/detail.go?type=chem&acc=D013793
